GO term: negative regulation of maltose transport
Species: Escherichia coli K-12
Database: Gene Ontology annotations
Description: Any process that stops, prevents or reduces the frequency, rate or extent of maltose transport.
Identifier: GO:1902344
Synonyms: down regulation of maltose transport; down-regulation of maltose transport; downregulation of maltose transport
Parent terms: is a negative regulation of transport; is a regulation of maltose transport
Regulates: negatively regulates maltose transport
Aspect: biological process
Evidence codes: NAS non-traceable author statement

Genes annotated directly (4):
- crr (Enzyme IIA(Glc)): involved in, NAS PMID:23770568
- malG (maltose ABC transporter membrane subunit MalG): involved in, NAS PMID:23770568
- malF (maltose ABC transporter membrane subunit MalF): involved in, NAS PMID:23770568
- malK (maltose ABC transporter ATP binding subunit): involved in, NAS PMID:23770568

Complexes and other annotated entities (1):
- Enzyme IIA-maltose transport inhibitory complex: involved in, NAS PMID:23770568
